Organism: Homo sapiens
Source: KEA3, Cheng.PPI library
Content: binding partners compiled by Cheng and colleagues

Interacting proteins (23):
ATXN3, CREBBP, DDAH2, DNAJC7, EIF4E, EIF4G1, EIF4G2, EIF4G3, HGS, HIPK2, HSP90AB1, MAPK1, MAPK14, MAPK3, MBP, PAK2, PHAX, PLA2G4A, PRKDC, RAB3GAP2, RCN3, TNIP2, UBE2D1

Kinase: MKNK1 (MAPK interacting serine/threonine kinase 1)
